Compound: BAY1125976
Species: Homo sapiens
Database: DGIdb

Targets (5):
- PIK3CA (phosphatidylinositol-4,5-bisphosphate 3-kinase catalytic subunit alpha): JAX-CKB
- PTEN (phosphatase and tensin homolog): JAX-CKB
- AKT3 (AKT serine/threonine kinase 3): TTD
- AKT1 (AKT serine/threonine kinase 1): modulator; GuideToPharmacology
- AKT2 (AKT serine/threonine kinase 2): modulator; GuideToPharmacology
